Organism: Homo sapiens
Source: miEAA, miRPathDB GO Cellular component mature

microRNAs (13):
hsa-miR-1-3p, hsa-miR-126-3p, hsa-miR-135a-5p, hsa-miR-155-5p, hsa-miR-199a-5p, hsa-miR-200c-3p, hsa-miR-329-3p, hsa-miR-34a-5p, hsa-miR-362-3p, hsa-miR-451a, hsa-miR-6818-5p, hsa-miR-9-3p, hsa-miR-92a-1-5p

microRNA set: membrane raft
